# Relapsing fever

Organism: Homo sapiens
Source: Enrichr library Jensen DISEASES
Set type: genes associated with a disease
Resource: http://diseases.jensenlab.org/

Genes (13):
AKAP13, ARSI, C3, CLPX, CXCL13, EPHA5, MRS2, MUC13, NRSN1, PLG, PURA, PURB, TBX22
